Cyclin-like
Caenorhabditis elegans, WormEnrichr library InterPro Domains 2019

Set type: genes whose proteins contain a domain or belong to a family

Genes (10):
- cit-1.1 (Cyclin-T1.1)
- cye-1 (G1/S-specific cyclin-E)
- cyy-1 (Cyclin-Y)
- cit-1.2 (Cyclin-T1.2)
- cyb-3 (G2/mitotic-specific cyclin-B3)
- cyb-1 (G2/mitotic-specific cyclin-B1)
- cyd-1 (G1/S-specific cyclin-D)
- ttb-1 (Transcription initiation factor IIB)
- cya-1 (G2/mitotic-specific cyclin-A1)
- cic-1 (Cyclin-C)
